Organism: Mus musculus
Source: MSigDB 2026.2.Mm, Mammalian Phenotype Ontology

Members (37):
- Mettl5 (methyltransferase 5, N6-adenosine)
- Nup210 (nucleoporin 210)
- Cxcr2 (C-X-C motif chemokine receptor 2)
- Pepd (peptidase D)
- Cnpy2 (canopy FGF signaling regulator 2)
- Bach2 (BTB and CNC homology, basic leucine zipper transcription factor 2)
- Trex1 (three prime repair exonuclease 1)
- Nub1 (negative regulator of ubiquitin-like proteins 1)
- Dcaf12 (DDB1 and CUL4 associated factor 12)
- Cpm (carboxypeptidase M)
- Psmb11 (proteasome (prosome, macropain) subunit, beta type, 11)
- Copa (coatomer protein complex subunit alpha)
- Rasgrp3 (RAS, guanyl releasing protein 3)
- Rnf128 (ring finger protein 128)
- Krt1 (keratin 1)
- Cobl (cordon-bleu WH2 repeat)
- Ydjc (YdjC homolog (bacterial))
- Cog6 (component of oligomeric golgi complex 6)
- Churc1 (churchill domain containing 1)
- Dph6 (diphthamine biosynthesis 6)
- Arpc1b (actin related protein 2/3 complex, subunit 1B)
- Mpp1 (membrane protein, palmitoylated)
- Sik3 (SIK family kinase 3)
- Xrcc5 (X-ray repair complementing 5)
- Lig4 (ligase IV, DNA, ATP-dependent)
- Tnfaip3 (tumor necrosis factor, alpha-induced protein 3)
- Ppp3cb (protein phosphatase 3, catalytic subunit, beta isoform)
- Slc6a4 (solute carrier family 6 (neurotransmitter transporter, serotonin), member 4)
- Tgfa (transforming growth factor alpha)
- Spred1 (sprouty protein with EVH-1 domain 1, related sequence)
- Nipsnap3a (nipsnap homolog 3A)
- 3425401B19Rik (RIKEN cDNA 3425401B19 gene)
- Nrde2 (nrde-2 necessary for RNA interference, domain containing)
- Irak3 (interleukin-1 receptor-associated kinase 3)
- Obox7 (oocyte specific homeobox 7)
- Klk10 (kallikrein related-peptidase 10)
- Gda (guanine deaminase)

Set: MP_INCREASED_EFFECTOR_MEMORY_T_HELPER_CELL_NUMBER
increase in the number of CD4-positive alpha-beta T-helper cells with a CD44-positive, CD62L-negative memory phenotype
Exact source: MP:0013772
